# AC010677.5

Organism: Homo sapiens
Source: miEAA, NPInter mature

microRNAs (23):
- hsa-miR-190a-5p
- hsa-miR-362-5p
- hsa-miR-21-3p
- hsa-miR-216a-3p
- hsa-miR-487a-3p
- hsa-miR-149-3p
- hsa-miR-3681-3p
- hsa-miR-376a-3p
- hsa-miR-376b-3p
- hsa-miR-3064-3p
- hsa-miR-367-3p
- hsa-miR-199b-5p
- hsa-miR-381-3p
- hsa-miR-6504-3p
- hsa-miR-152-3p
- hsa-miR-135b-5p
- hsa-miR-199a-5p
- hsa-miR-590-3p
- hsa-miR-329-3p
- hsa-miR-300
- hsa-miR-542-3p
- hsa-miR-154-3p
- hsa-miR-27b-3p
